Organism: Homo sapiens
Source: Enrichr library Rummagene signatures
Set type: gene sets mined from supplementary tables of open-access papers
Resource: https://rummagene.com/

Labelled up (167):
ACAD9, ACE2, ADAM15, ADAM9, AFAP1, ALG3, APLP2, APTX, ARL6IP6, ARRB2, ASH2L, ATF7IP2, ATP5MC1, BRI3BP, BRPF3, BTG1, BUD23, CCNG1, CERS2, CHD1L, CHD7, CHIT1, CLDN14, CLK1, CMPK1,
CNOT10, COX17, CRNN, CSNK1A1, CYP3A5, DLGAP1, DNAAF4, DNASE1L2, DPY19L4, DYNLRB2, EEF1E1, EFNA1, ELFN1, ERO1A, FAM120A, FDPS, FEZF1, FKBP4, FNTA, FOXK2, FOXN3, FREM2, GAB2, GAB4, GATA2,
GNPDA2, GPATCH2L, GRK6, H2BC18, HEATR5A, HIF1A, HOXA1, HOXA13, IQSEC3, IQUB, IRF6, ITPRIPL2, KCTD13, KDM4C, KPNA1, KRT72, KSR2, LDHA, LMO7, LRRC75A, LY6K, LYZ, MARCKSL1, MATR3, MCMDC2,
MOB2, MSTO1, MYNN, N4BP2L2, NAXD, NEK6, NIFK, NOL10, NR2C2, NR4A1, NREP, NRP1, PAXBP1, PDGFRB, PDX1, PFDN5, PIGT, PITPNA, POC1B, PPFIA1, PPFIBP1, PPP1R14B, PPP1R2, PPP1R2B, PPP1R2P1,
PPWD1, PRKG1, PRKRA, PRPF39, PSMD1, RAB5A, RASA2, RBM5, RBMX, RHNO1, RHOA, RNF26, SAE1, SCFD1, SEC31A, SELENOW, SELL, SERPINH1, SETD5, SH3BP1, SH3PXD2A, SHC3, SHMT2, SLC12A2, SLC26A9,
SLC30A8, SLC33A1, SLC3A2, SLC9A7, SNAP25, SNAPIN, SNX17, SORD, SPOPL, SPTBN1, STAB2, STIM1, SUGCT, SV2C, TARS1, TBCA, TBXAS1, TECR, TEKT4, THBD, TKT, TMEM132D, TMEM147, TPD52L2, TRPM2,
TTC19, TTC39A, TTLL3, UPRT, UST, VAMP7, VCL, VRK2, WDR11, WDR13, WDR4, YWHAZ, ZBTB37, ZFPM2, ZNF346, ZRANB2, ZYX

Gene set: PMC7851923-13046 2021 1857 MOESM2 ESM.xlsx-UP Cancer Vs Normal-Associated Gene Name
Study: PMC7851923
